Relations of Homo sapiens FLII in MSigDB transcription factor motif sets, through Pathway Commons

FLII has its expression controlled by PCBP1; SP1; TCF3.